# MTMR6

Organism: Homo sapiens
Source: Enrichr library BioPlex 2017
Set type: proteins that physically interact with the named protein or belong to its complex
Resource: http://bioplex.hms.harvard.edu/

Genes (10):
BHMT, CDA, CTSE, FHIT, KCNJ5, KCTD17, MTMR7, MTMR9, STK25, ZWINT
